Cercopithecine alphaherpesvirus 2 membrane protein UL45 (gene: UL45)
Homo sapiens, Enrichr library Virus-Host PPI P-HIPSTer 2020

Set type: human proteins that interact, or are predicted to interact, with a virus or viral protein
Resource: http://phipster.org/

Genes (40):
- AHCY (adenosylhomocysteinase)
- ARHGEF4 (Rho guanine nucleotide exchange factor 4)
- B2M (beta-2-microglobulin)
- BAG3 (BAG cochaperone 3)
- CD209 (CD209 molecule)
- CD302 (CD302 molecule)
- CD8A (CD8 subunit alpha)
- CDK2 (cyclin dependent kinase 2)
- CLEC12A (C-type lectin domain family 12 member A)
- CLEC9A (C-type lectin domain containing 9A)
- COLEC12 (collectin subfamily member 12)
- EGFR (epidermal growth factor receptor)
- ELAVL1 (ELAV like RNA binding protein 1)
- EP300 (EP300 lysine acetyltransferase)
- EZR (ezrin)
- FN1 (fibronectin 1)
- GRB2 (growth factor receptor bound protein 2)
- GSK3B (glycogen synthase kinase 3 beta)
- HSPA5 (heat shock protein family A (Hsp70) member 5)
- KLRF1 (killer cell lectin like receptor F1)
- KLRG2 (killer cell lectin like receptor G2)
- MRC1 (mannose receptor C-type 1)
- MRC2 (mannose receptor C-type 2)
- MSN (moesin)
- PLA2R1 (phospholipase A2 receptor 1)
- PSMD4 (proteasome 26S subunit ubiquitin receptor, non-ATPase 4)
- REG4 (regenerating family member 4)
- SFN (stratifin)
- SRC (SRC proto-oncogene, non-receptor tyrosine kinase)
- STAT1 (signal transducer and activator of transcription 1)
- STAT3 (signal transducer and activator of transcription 3)
- SUMO1 (small ubiquitin like modifier 1)
- VCAM1 (vascular cell adhesion molecule 1)
- VCAN (versican)
- YWHAB (tyrosine 3-monooxygenase/tryptophan 5-monooxygenase activation protein beta)
- YWHAE (tyrosine 3-monooxygenase/tryptophan 5-monooxygenase activation protein epsilon)
- YWHAG (tyrosine 3-monooxygenase/tryptophan 5-monooxygenase activation protein gamma)
- YWHAH (tyrosine 3-monooxygenase/tryptophan 5-monooxygenase activation protein eta)
- YWHAQ (tyrosine 3-monooxygenase/tryptophan 5-monooxygenase activation protein theta)
- YWHAZ (tyrosine 3-monooxygenase/tryptophan 5-monooxygenase activation protein zeta)
